Organism: Mus musculus
Source: miEAA, GO Annotations indirect mature

microRNAs (1):
mmu-miR-15a-5p

microRNA set: BLOC-2 complex (GO:0031084)
